Organism: Homo sapiens
Source: UniBind robust binding sites (part 1 of 8)
Method: ChIP-seq peaks with a well-placed motif match, within 1000 bases of a transcription start site; from most of the collection's experiments

Genes with a site, most supported first (20512):
EIF3I, TMEM234, LYSMD1, ENSG00000163156, KIF14, GNPAT, FSAF1, RBM34, ENSG00000289114, RSU1, LOC105376435, ZFYVE27, HPS1, HPS1-AS1, ENSG00000289758, ENSG00000166272, LHPP, C10orf143, CPSF7, SDHAF2, ENSG00000256591, OTUB1, BRMS1, ADIPOR2, ZNF384,
ENSG00000289303, DAZAP2, DNAJC14, TMEM198B, PIP4K2C, KICS2, ENSG00000243024, XPOT, LLPH, LLPH-DT, PTPN11, MIPEP, PCOTH, G2E3, MEIS2, PIGB, PIGBOS1, CSNK1G1, SPG21, ADPGK, ADPGK-AS1, NAA60, ENSG00000263212, CD2BP2, ENSG00000260219,
TRADD, FBXL8, FBXL9P, TMEM208, MON1B, ANKRD11, ENSG00000197912, CHMP1A, SPATA33, TXNDC17, KIAA0753, LOC122526780, MIEN1, OXLD1, CCDC137, CYBC1, AC132938.6, CHMP1B, SNRPD1, RMC1, SBNO2, DPP9, ZNF558, MBD3L1, AC008734.2,
FAM32A, TSSK6, NDUFA13, ENSG00000258674, SHKBP1, ZNF180, TRAPPC6A, BLOC1S3, FBXO46, CCDC61, ZNF160, PPP1R21, ENSG00000272663, C2orf42, GCC2, UGGT1, ENSG00000289982, VMA22, IMP4, ANKMY1, DUSP28, EDEM2, STK4, STK4-DT, RTF2,
MED15, UBE2L3, TFIP11, TFIP11-DT, ULK4, ASTE1, NEK11, VPS8, TMEM175, GAK, MAN2B2, ZNF622, ENSG00000289112, DIAPH1, ENSG00000228737, RIPK1, ENSG00000272277, MTCH1, ZFAND3-DT, ZFAND3, XPO5, POLH, ORC3, RARS2, AKIRIN2,
MTFR2, SF3B5, AP5Z1, RPA3, UMAD1, ENSG00000283549, VPS41, CCZ1P1, ENSG00000284707, DOCK4, ZNF277, LINC01003, MTMR9, AF131216.4, NUDT18, BIN3, TRIM35, PTK2B, ATP6V1H, SLC25A32, DCAF13, PIGO, PIGO-AS1, ZNF169, LINC02603,
GAPVD1, TTF1, TMEM250, DNLZ, AURKAIP1, MRPL20, CDK11A, ENSG00000227775, MORN1, RER1, LRRC47, ENO1, ENO1-AS1, ZBTB17, SZRD1, TMCO4, DDOST, CDC42, ENSG00000285752, LYPLA2, GALE, SYF2, AL031432.4, ENSG00000289452, TMEM222,
TAF12, ENSG00000229388, RBBP4, TSLIG1, ZC3H12A, LITATS1, CAP1, ZMPSTE24, ENSG00000259943, ZNF684, ZMYND12, PPCS, EFCAB14, STIL, KTI12, AL445685.1, ENSG00000285839, CPT2, PARS2, OMA1, AL035411.3, TM2D1, ATG4C, DR1, ENSG00000223745,
AGL, SLC25A24, AL359258.2, ENSG00000280186, CYB561D1, CAPZA1, TTF2, CD101-AS1, WDR3, GDAP2, POLR3C, RNF115, LIX1L-AS1, RBM8A, ENSG00000280778, ENSG00000289565, SF3B4, CDC42SE1, PSMD4, ZNF687, ZNF687-AS1, RPS27, UBAP2L, LTAP1, GON4L,
SYT11, KHDC4, SLC25A44, METTL25B, ISG20L2, MRPL24, COPA, NCSTN, USF1, ENSG00000289121, NDUFS2, METTL13, PIGC, CACYBP, LOC105371622, AXDND1, RGL1, ARPC5, EDEM3, ZBTB41, ENSG00000290127, DENND1B, DDX59, DDX59-AS1, ATP2B4,
PPP1R15B, ENSG00000288934, IKBKE, TAF1A, TAF1A-AS1, IBA57, SPRTN, EXOC8, COA6, COA6-AS1, TFB2M, CNST, ENSG00000290683, LARP4B, WDR37, GDI2, AL596094.1, FBH1, ANKRD16, USP6NL, USP6NL-AS1, UPF2, CDC123, NUDT5, DCLRE1C,
MINDY3, ACBD5, AL160291.1, RAB18, ITGB1, ITGB1-DT, ZNF33A, HNRNPF, ZNF485, CAP1P2, DDX21, ENTPD1-AS1, SHOC2, BBIP1, ZDHHC6, VTI1A, RAB11FIP2, CASC2, TIAL1, WDR11, WDR11-DT, PLEKHA1, CYP2E1, BET1L, RIC8A,
TSSC4, SLC67A1, TRIM66, RPL27A, HPS5, GTF2H1, UEVLD, FANCF, RAG1, TRAF6, ENSG00000280331, PEX16, ZNF408, ARHGAP1, ZDHHC5, INCENP, AP002793.1, B3GAT3, UBXN1, TMEM223, MIR6514, MARK2, TRPT1, NUDT22, PRDX5,
TRMT112, CDCA5, ZFPL1, PCNX3, KAT5, FIBP, SF3B2, DPP3, ENSG00000255517, ZDHHC24, ACTN3, PC, AP001885.2, CORO1B, LTO1, FADD, CTTN, ENSG00000246889, NUMA1, LRRC51, LRTOMT, PAAF1, COA4, RPS3, SNORD15A,
UVRAG, ENSG00000255507, INTS4, ANKRD42, ANKRD42-DT, CREBZF, HIKESHI, CEP164, AP000892.1, UBE4A, NOP2, ING4, AC125494.1, EMG1, PHB2, ENSG00000290146, M6PR, BORCS5, LOH12CR2, DDX47, RECQL, GOLT1B, TWF1, CCNT1, NCKAP5L,
BCDIN3D-AS1, BCDIN3D, RACGAP1, COX14, AC074032.1, SLC61A1, SMUG1, R3HDM2, R3HDM2-DT, MON2, TBK1, AC135279.4, HELB, YEATS4, BBS10, E2F7, EEA1, UBE2N, CRADD, ACTR6, ENSG00000257489, GOLGA2P5, TDG, UQCC6, ENSG00000288744,
APPL2, AC078874.1, POLR3B, RIC8B, ENSG00000257545, PRDM4, FICD, LINC01498, ARPC3, BRAP, ACAD10, RPL6, RBM19, SUDS3, LOC124903031, PRKAB1, PRKAB1-AS1, MLEC, DIABLO, VPS33A, ENSG00000256861, DENR, GTF2H3, EIF2B1, DHX37,
ZNF26, ZNF268, MICU2, GTF3A, MTIF3, ENSG00000289827, POMP, ENSG00000289569, HSPH1, BRCA2, ZAR1L, UFM1, LINC00571, MTRF1, COG3, RNASEH2B, ENSG00000233672, WDFY2, SUGT1, SUGT1-DT, CHD8, MRPL52, LRP10, AP1G2, TM9SF1,
ENSG00000288820, TINF2, ENSG00000289979, RABGGTA, AL096870.6, AL096870.8, BAZ1A, SRP54, ENSG00000258704, PPP2R3C, PRORP, ENSG00000258790, FBXO33, LOC105370460, DORIP1, ENSG00000258633, TMX1, SOCS4, WDHD1, TMEM260, AP5M1, EXOC5, JKAMP, L3HYPDH, TRMT5,
SLC38A6, PRKCH, PPP2R5E, ENSG00000261242, CHURC1-FNTB, CHURC1, ATP6V1D, EIF2S1, PIGH, SLC39A9, ERH, ZNF410, SPTLC2, ADCK1, GTF2A1, GTF2A1-AS1, GOLGA5, TRMT61A, ENSG00000260285, ATP5MJ, ENSG00000279140, TEX22, CDIN1, FSIP1, LOC105370941,
VPS39, ENSG00000261002, CCNDBP1, AC068724.1, LOC124903478, USP8, SPPL2A, AP4E1, ENSG00000273674, GTF2A2, TPM1, ENSG00000259498, TRIP4, CLPX, DPP8, AAGAB, IQCH, STOML1, UBL7, UBL7-DT, ARID3B, CLK3, AC100835.1, SCAMP2, MAN2C1,
ENSG00000260274, IDH3A, SKIC8, AC090607.5, C15orf40, ENSG00000288850, BTBD1, MIR4515, UNC45A, VPS33B, VPS33B-DT, AC068831.6, ENSG00000284946, TTC23, LRRC28, SNRPA1, SNRPA1-DT, TM2D3, ENSG00000289028, TSR3, GNPTG, UQCC4, TBL3, ENSG00000277602, TRAF7,
SNORD60, SNHG19, ENSG00000281010, PDPK1, ENSG00000260565, KCTD5, ENSG00000279901, SLX4, ENSG00000140650, TMEM186, GSPT1, KNOP1, IQCK, ABCA15P, ENSG00000283421, UQCRC2, AC092119.2, COG7, LOC124903667, LCMT1, LCMT1-AS1, CLN3, ENSG00000261832, RABEP2, KCTD13,
ENSG00000247735, HIRIP3, INO80E, PPP4C, ZNF48, PHKG2, ZNF668, ZNF646, ARMC5, AC026471.1, RUSF1, RUSF1-DT, KRABD5, ZNF267, E2F4, ATP6V0D1, ATP6V0D1-DT, CHTF8, DERPC, UTP4, PDF, WWP2, COG4, SF3B3, VAC14,
DHX38, TXNL4B, PSMD7, PSMD7-DT, RFWD3, TMPOP2, TAF1C, COX4I1, EMC8, KLHDC4, APRT, VPS53, MYBBP1A, MED11, AC091153.4, PHF23, GPS2, EIF4A1, ENSG00000264772, USP43, AC118755.2, ZNF18, ENSG00000289910, ELAC2, SMCR8,
TOP3A, RAD51D, WIPF2, MRPL10, LRRC46, SP2, ENSG00000264920, CDK5RAP3, SNF8, ENSG00000289021, LRRC59, SMARCD2, ERN1, ENSG00000289957, GRB2, CASKIN2, TSEN54, MRPL38, USP36, SLC38A10, HGS, ARL16, ARHGDIA, SIRT7, ASPSCR1,
NARF, NARF-AS2, MPPE1, AP001269.4, ZNF397, ZNF24, ARK2N, C18orf32, AC100778.3, MIR1539, NARS1, ATP8B1-AS1, VPS4B, MKNK2, FZR1, ZNF557, MBD3L3, ARHGEF18, ENSG00000267852, STXBP2, AC008763.1, ZNF414, ZNF317, JUNB, RAD23A,
YJU2B, ADGRE3, ZNF333, RAB8A, AP1M1, AC020911.3, CHERP, AC008764.6, MYO9B, HAUS8, USE1, MVB12A, AC010319.3, ELL, KXD1, UBA52, COPE, DDX49, GATAD2A, ATP13A1, ZNF101, DPY19L3, DPY19L3-DT, CEP89, FAAP24,
ENSG00000289378, LIN37, SDHAF1, ZNF567, ENSG00000225975, SIPA1L3, WDR87, CATSPERG, PSMD8, PLEKHG2, ZNF780A, AC005614.1, ENSG00000269749, SNRPA, ACTMAP, RAB4B, ENSG00000171570, RPS19, ZNF283, ZNF45, ZNF230, ZNF230-DT, ZNF225-AS1, ZNF225, ZNF234,
ENSG00000289428, ZNF226, AC138470.2, ZNF235, TOMM40, ENSG00000267282, CLPTM1, OPA3, SYMPK, CCDC9, AC008532.1, ODAD1, GRWD1, PIH1D1, BCL2L12, IRF3, VRK3, ZNF473, NR1H2, JOSD2, CTU1, ZNF766, ZNF701, ZNF611, ZNF525,
ZNF765, ZNF865, ZNF581, U2AF2, ZNF787, ZNF460, ZNF460-AS1, ZNF419, ENSG00000268107, ENSG00000268750, ZNF587B, ZNF837, ZNF324, SLC27A5, AC012313.9, ADAM17, ENSG00000271855, NOL10, RN7SL832P, SLC66A3, SMC6, GEN1, LDAH, SF3B6, FAM228B,
ASXL2, HEATR5B, GPATCH11, RMDN2, CRIPT, PIGF, MTIF2, CFAP36, UGP2, ENSG00000289943, RAB1A, LINC01829, ETAA1, ANXA4, PCBP1-AS1, PCBP1, NAGK, AC007881.3, TPRKB, DGUOK, RNF181, ENSG00000288858, TMEM127, CIAO1, KANSL3,
COX5B, MITD1, MRPL30, RPL31, AC016738.1, TBC1D8, TBC1D8-AS1, CHCHD5, SLC35F5, ACTR3, NIFK, SFT2D3, UBXN4, SPOPL, ENSG00000228043, ORC4, MBD5, GPD2, TANK, ENSG00000224467, PSMD14-DT, PSMD14, FASTKD1, METTL8, DCAF17,
DYNC1I2, SP3, ENSG00000289296, ZC3H15, MFSD6, COQ10B, SGO2, BZW1, BZW1-AS1, RPE, XRCC5, CNPPD1, ENSG00000290093, STK11IP, MFF, MFF-DT, TRIP12, FBXO36, DTYMK, ING5, D2HGDH, AC114730.1, AL110114.1, PSMF1, FKBP1A,
ENSG00000274322, MIR6869, STK35, SNRPB, PCED1A, VPS16, MRPS26, TRMT6, MCM8, ENSG00000286235, SLX4IP, SNRPB2, AL034428.1, ENSG00000230400, LOC124904963, GZF1, APMAP, AL035661.2, TPX2, ENSG00000289492, TM9SF4, CHMP4B, ZNF341-AS1, RALY-AS1, RALY,
ENSG00000235214, EIF6, ERGIC3, SCAND1, YWHAB, AL008725.1, PIGT, DNTTIP1, WFDC3, SLC9A8, AURKA, CSTF1, DIDO1, GID8, ARFRP1, ZGPAT, ENSG00000273154, TPD52L2, ENSG00000268858, PRPF6, ATP5PF, GABPA, SYNJ1, PAXBP1-AS1, RCAN1,
ENSG00000288711, MORC3, AP000692.2, RSPH1, RSPH1-DT, PFKL, CFAP410, AP001062.2, MCM3AP, YBEY, PEX26, AC016027.1, ENSG00000288683, YDJC, SNRPD3, GUCD1, GGT1, Z99774.1, ENSG00000275942, MIATNB, ENSG00000276991, ASCC2, SFI1, PRR14L, EIF3D,
PLA2G6, MIR1281, RANGAP1, GTSE1, GTSE1-DT, TRNT1, RAD18, TADA3, ARPC4, ARPC4-TTLL3, FANCD2, ENSG00000291078, RPL32, XPC, LSM3, RBSN, ENSG00000289750, EAF1, METTL6, EFHB, RAB5A, KAT2B, AZI2, ZCWPW2, ENSG00000283563,
SLC25A38, AC104850.2, KIF9, KLHL18, MIR5787, MAPKAPK3, PARP3, RRP9, GLYCTK, TASOR, SHQ1, CGGBP1, C3orf38, NSUN3, DHFR2, TIMMDC1, ENSG00000272662, COX17, WDR5B, WDR5B-DT, ENSG00000242531, RPL32P3, TOPBP1, ENSG00000291042, ATR,
SERP1, EIF2A, SSR3, RNA5SP146, AC092944.1, EIF5A2, AC061708.1, TTC14, TTC14-DT, ENSG00000272721, EIF2B5, OPA1, EEF1A1P23, ENSG00000231770, NCBP2, NCBP2AS2, RUBCN, ZNF721, PIGG, SLBP, RNF4, RNA5SP155, WDR1, ENSG00000289865, BOD1L1,
MIR5091, ZBED11, ENSG00000288606, ANAPC4, TMEM33, ENSG00000249771, EXOC1, CEP135, EXOC1-AS1, POLR2B, MTHFD2L, AC093677.2, SEC31A, PDLIM5, NFKB1, AF213884.3, RPL34, RPL34-DT, GAR1, GAR1-DT, ALPK1, MGST2, ELMOD2, TMEM192, KLHL2,
HPF1, GALNT7, GALNT7-DT, SPATA4, ENSG00000271538, ENSG00000248925, PDCD6, PDCD6-AHRR, ENSG00000188002, SDHAP3, NSUN2, SRD5A1, TARS1, ENSG00000249572, SKP2, LMBRD2, RPL37, RIMOC1, C5orf34, AC114956.1, SMIM15, ENSG00000251279, ZSWIM6, ENSG00000288936, ERBIN,
AGGF1, ENSG00000285000, SERINC5, ENSG00000288741, ZFYVE16, ENSG00000289317, XRCC4, TMEM167A, COX7C, ARRDC3-AS1, ARB2A, ARB2A-DT, SLC25A46, ATG12, AP3S1, SRFBP1, CEP120, C5orf63, ENSG00000279446, RAPGEF6, RAD50, CDKL3, SAR1B, SEC24A, WDR55,
TAF7, ENSG00000288095, FBXO38, ENSG00000247199, GRPEL2, ENSG00000285736, CSNK1A1, RPS14, SAP30L, SAP30L-AS1, UBLCP1, ENSG00000288764, MAT2B, FBXW11, ENSG00000288799, CREBRF, LMAN2, CANX, LINC01962, ENSG00000250222, TRIM41, SLC35B3, ENSG00000285219, DTNBP1, HMGN4,
ZSCAN9, ZKSCAN3, LEMD2, C6orf89, TOMM6, CUL7, CUL9, MAD2L1BP, SMAP1, TENT5A, CYB5R4, SNX14, RNGTT, ENSG00000280277, ENSG00000289931, MAP3K7, UFL1, ENSG00000233797, ATG5, OSTM1, SNX3, ENSG00000286562, ZBTB24, ZBTB24-DT, TRMT11,
TBPL1, LOC128092253, BCLAF1, LOC124901408, CCDC28A, CCDC28A-AS1, VTA1, NMBR, STXBP5-AS1, ZBTB2, DCPH1, RMND1, TMEM181, TBP, MAFK, ENSG00000235944, ENSG00000291099, AC004895.1, TOMM7, ENSG00000286703, ENSG00000196295, GARS1, LSM5, AVL9, ENSG00000188185,
DBNL, ENSG00000288746, YKT6, DDX56, LOC100996437, TMEM248, NSUN5, RHBDD2, STYXL1, MDH2, ANKIB1, KRIT1, ENSG00000285953, ENSG00000289027, GATAD1, TMBIM7P, TECPR1, ARPC1A, ENSG00000284292, LOC105375421, PDAP1, BUD31, ZKSCAN1, FIS1, CBLL1,
CBLL1-AS1, DNAJB9, THAP5, GCC1, SND1, ENSG00000240790, TNPO3, TPI1P2, TMEM209, SSMEM1, EXOC4, SLC35B4, CYREN, AC083862.3, STMP1, LUC7L2, MKRN1, GSTK1, TPK1, ZNF398, ZNF425, RN7SL521P, ABCB8, PCM1, CCAR2,
MAK16, FNTA, MCM4, PRKDC, RB1CC1, ENSG00000288818, UBXN2B, RAB2A, ENSG00000251396, RRS1, RRS1-DT, MYBL1, VCPIP1, C8orf44-SGK3, GDAP1, AC103952.1, PEX2, ENSG00000288756, LRRCC1, RMDN1, DPY19L4, POLR2K, PABPC1, YWHAZ, EIF3H,
UTP23, TAF2, AP005717.2, C8orf76, ATAD2, NTAQ1, FBXO32, NDUFB9, TATDN1, NSMCE2, WASHC5, CYRIB, GLI4, TOP1MT, PUF60, ENSG00000287222, GPAA1, MAF1, PPP1R16A, COMMD5, ZNF250, PLPP6, RPS6, IFT74, PLAA,
APTX, CHMP5, BAG1, NOL6, DNAI1, FAM219A, ENSG00000288586, CREB3, TLN1, MIR6853, EXOSC3, IDNK, QNG1, NAA35, TUT7, IPPK, ERCC6L2-AS1, ERCC6L2, CDC14B, TBC1D2, AL359710.1, ERP44, INVS, PGAP4, RNF20,
PTBP3, PRPF4, CDC26, ALAD, B3GALT9, FBXW2, PSMB7, ARPC5L, ENSG00000289285, GOLGA1, RABEPK, MAPKAP1, TTC16, PTRH1, MIR3960, MIR2861, CDK9, DPM2, ODF2, ZDHHC12, ENSG00000223478, LRRC8A, KYAT1, TOR1A, C9orf78,
USP20, ENSG00000289000, GTF3C4, DDX31, GTF3C5, LOC105376306, RNU6ATAC, TPRN, TMEM203, NDOR1, GEMIN8, KDM5C, TAF1, MORF4L2, ENSG00000231154, SLC25A14, AGRN, SDF4, B3GALT6, CCNL2, MRPL20-AS1, CDK11B, FO704657.1, TPRG1L, AL513320.1,
WRAP73, DFFA, CPLANE2, SDHB, CAPZB, ENSG00000158747, MICOS10, MICOS10-DT, ENSG00000270136, MUL1, LINC00339, LINC01635, ENSG00000289694, RPL11, ENSG00000284657, ZNF593, C1orf232, DHDDS, WASF2, RPA2, MED18, RCC1, SNHG3, TRNAU1AP, YTHDF2,
ENSG00000289291, Y_RNA, MATN1-AS1, AL354919.2, TRIM62, ZSCAN20, ADPRS, SNIP1, YRDC, C1orf122, SF3A3, UTP11, AKIRIN1, SMAP2, NFYC, PPIH, EBNA1BP2, CFAP57, MIR6733, ELOVL1, ENSG00000288772, MED8, SZT2, IPO13, ENSG00000288573,
DPH2, LINC01144, MMACHC, CCDC163, TMEM69, MKNK1, FOXD2, SCP2, MAGOH, MAGOH-DT, NDC1, USP24, LOC101926907, NFIA, ITGB3BP, EFCAB7, LEPR, LEPROT, DNAI4, MIER1, ENSG00000289394, ZRANB2, ZRANB2-DT, MIGA1, RNA5SP21,
RPF1, C1orf52, BCL10, ENSG00000223653, GTF2B, KYAT3, RBMXL1, ALG14, FRRS1, SLC35A3, AC118553.1, ENSG00000283761, TRMT13, SASS6, DBT, ENSG00000230287, RTCA, ENSG00000224616, EXTL2, RNPC3, RNPC3-DT, AL356488.2, SCARNA2, SARS1, PSMA5,
GNAI3, ENSG00000290117, LRIF1, AL360270.3, ST7L, PHTF1, RSBN1, AL137856.1, HIPK1, HIPK1-AS1, NRAS, ATP1A1-AS1, PHGDH, ZNF697, SEC22B, APH1A, C1orf54, TARS2, SETDB1, GABPB2, VPS72, POGZ, THEM4, TPM3, SHC1,
CKS1B, FDPS, LOC105371729, SSR2, TMEM79, SMG5, GPATCH4, PIGM, UFC1, UHMK1, TIPRL, SFT2D2, BLZF1, NME7, FMO4, KLHL20, ZBTB37, GAS5, TOR1AIP1, AL353708.3, STX6, SMG7-AS1, SMG7, TPR, ODR4,
TIMM17A, RABIF, SNRPE, MDM4, CD46, C1orf74, UTP25, ANGEL2, MIA3, ACBD3, LOC124904530, ZNF678, TRIM11, AL139288.1, COG2, TTC13, ARV1, HEATR1, MTR, ADSS2, ZNF669, ZNF692, ZNF692-DT, GTPBP4, AL359878.1,
TAF3, MEIG1, RPP38, RPP38-DT, NSUN6, ARL5B, DNAJC1, MASTL, YME1L1, WAC, ENSG00000254635, ARHGAP12, ZNF33B, LOC105378268, ZNF487, UBE2D1, NRBF2, AL133551.1, DNAJB12, MRPS16, ENSG00000227540, SEC24C, LOC124902453, ZSWIM8, POLR3A,
TMEM254, ENSG00000230091, ANXA11, GHITM, MINPP1, MIR4678, ENSG00000286445, CPEB3, CEP55, ZNF518A, AC021037.1, R3HCC1L, COX15, CUTC, ENSG00000285932, CHUK, ENSG00000227492, ARMH3, HPS6, TRIM8, BORCS7, ENSG00000270316, AL358790.1, TAF5, PDCD11,
ATP5MK, GSTO1, SHTN1, AC023283.1, FAM204A, LINC00867, SEC23IP, FAM53B, EDRF1, EDRF1-DT, AL158835.2, RPLP2, CARS1, AC108448.3, ZNF195, RRP8, ILK, AC091564.2, TAF10, EIF3F, TMEM9B, ENSG00000254860, TMEM41B, ENSG00000289518, SAAL1,
ENSG00000255254, LDHA, TSG101, ENSG00000289499, SPTY2D1, ZDHHC13, E2F8, PRMT3, TTC17, AC087276.2, SLC35C1, ATG13, HARBI1, MADD, TIMM10, CLP1, MED19, TMX2, TMX2-CTNND1, LPXN, ZFP91, ENSG00000255073, FAM111A, VPS37C, TMEM138,
CYB561A3, TMEM258, FEN1, MIR611, TTC9C, POLR2G, TMEM179B, AP001160.3, WDR74, COX8A, ENSG00000256100, SF1, ENSG00000269038, MEN1, VPS51, ZNHIT2, AP003068.3, ENSG00000278952, CFL1, SART1, BANF1, EIF1AD, RCE1, AIP, C11orf24,
LOC105369363, NADSYN1, RNF121, XNDC1N, XNDC1N-ZNF705EP-ALG1L9P, LAMTOR1, ANAPC15, ARAP1, ACER3, ALG8, KCTD21-AS1, CCDC90B, ENSG00000255234, CHORDC1, ENSG00000280367, TAF1D, BKGD, ENSG00000284057, PANX1, MRE11, ANKRD49, FAM76B, CEP57, CCDC82, JRKL,
MSANTD4, CWF19L2, ENSG00000287245, TIMM8B, SDHD, ENSG00000255292, RBM7, C11orf71, ENSG00000255663, BUD13, BUD13-DT, ZPR1, BACE1, MPZL3, RPS25, TRAPPC4, ENSG00000283704, VPS11, LOC124902769, HINFP, TBCEL, HSPA8, AP000926.2, FYRD1, FOXRED1,
SRPRA, SNX19, KDM5A, CCDC77, WNK1, ITFG2-AS1, ITFG2, ENSG00000258325, NCAPD2, MRPL51, COPS7A, AC125494.3, ENSG00000288814, USP5, PYROXD1, IPO8, AC012673.1, CAPRIN2, LINC00941, AC010198.1, ETFBKMT, AMN1, AMN1-AS1, YARS2, AC087588.3,
ALG10, ALG10B, PPHLN1, ZCRB1, SENP1, PFKM, CCDC184, DDX23, TUBA1C, ENSG00000258101, MCRS1, PFDN5, ENSG00000288663, AAAS, PRR13, ENSG00000257379, PCBP2, COPZ1, BLOC1S1, ENSG00000258311, CD63, CD63-AS1, RPS26, AC034102.3, ZC3H10,
SMARCC2, AC073896.4, NABP2, ARHGAP9, MARS1, DDIT3, LOC128125814, GIHCG, MIRLET7IHG, AC048341.2, RASSF3, RASSF3-AS1, MDM2, CCT2, MIR3913-1, MIR3913-2, ZFC3H1, THAP2, ATXN7L3B, AC025257.1, RLIG1, CEP83, CEP83-DT, WASHC3, NUP37,
PARPBP, PWP1, C12orf76, TRAFD1, OAS3, RFC5, TAOK3, RNF10, LOC128071547, DDX55, ATP6V0A2, PUS1, ENSG00000255992, EP400, PGAM5, GOLGA3, CHFR, ENSG00000236617, ZNF140, PARP4, CPAP, RPL21, ENSG00000234772, ENSG00000275294, USPL1,
HMGB1, ALG5, MRPS31, AKAP11, CCDC122, LACC1, TPT1, ENSG00000170919, ZC3H13, CPB2-AS1, SUCLA2, NUDT15, MED4, PHF11, ENSG00000250299, ENSG00000273784, COMMD6, CLN5, ENSG00000283208, OBI1, UGGT2, RAP2A, AL442067.3, STK24, ENSG00000224418,
TM9SF2, ENSG00000280734, ENSG00000203441, TPP2, ERCC5, NAXD, NAXD-AS1, CARS2, ING1, ARHGEF7, AL353704.1, LAMP1, ADPRHL1, DCUN1D2, SLC9D1, CCNB1IP1, SUPT16H, LOC107984643, TOX4, RAB2B, METTL3, ACIN1, C14orf119, BCL2L2, BCL2L2-PABPN1,
NGDN, NRL, DCAF11, IPO4, AL136295.17, CHMP4A, ENSG00000254692, SDR39U1, ENSG00000258744, SCFD1, EAPP, PSMA6, SEC23A, SEC23A-AS1, KLHL28, TOGARAM1, MIS18BP1, RPL36AL, MGAT2, VCPKMT, DMAC2L, RTRAF, DDHD1, DDHD1-DT, MAPK1IP1L,
ZFP36L1, DCAF5, SRSF5, COX16, MED6, DCAF4, ZFYVE1, ABCD4, FCF1, AREL1, JDP2, ENSG00000259319, AHSA1, VIPAS39, ALKBH1, SLIRP, PSMC1, UBR7, GON7, ATG2B, GSKIP, TEDC1, EMC7, PGBD4, EMC4,
NOP10, NUTM1, AQR, INAFM2, BAHD1, RAD51, RAD51-AS1, VPS18, INO80, TMEM87A, GANC, ZNF106, UBR1, TUBGCP4, ZSCAN29, MFAP1, BLOC1S6, ENSG00000260170, GALK2, COPS2, ENSG00000259467, GABPB1, ENSG00000244879, GABPB1-IT1, RSL24D1,
POLR2M, ICE2, RORA-AS1, RPS27L, SNX1, CIAO2A, ZNF609, SNAPC5, MIR4512, KIF23, KIF23-AS1, HEXA, HEXA-AS1, ENSG00000260729, BBS4, HIGD2B, AC105137.2, PSMA4, RPS17, ENSG00000278013, ENSG00000284803, ENSG00000291159, ENSG00000176700, SEC11A, MRPS11,
MRPL46, DET1, ENSG00000173867, FANCI, AP3S2, GDPGP1, CIB1, ENSG00000284626, AC106028.2, AC106028.4, MRPL28, RHOT2, JMJD8, WDR24, Z92544.2, MAPK8IP3, MRPS34, EME2, MSRB1, ZNF598, NTHL1, TSC2, ECI1, AC004233.3, ZNF263,
TIGD7, ZNF75A, ZNF174, ZSCAN32, DNAJA3, HMOX2, NMRAL1, NUBP1, ENSG00000289073, PARN, NTAN1, NDE1, MARF1, MIR484, CCP110, REXO5, ERI2, PALB2, DCTN5, ENSG00000262587, LCMT1P1, KATNIP, GTF3C1, NFATC2IP, MAZ,
ALDOA, AC093512.1, ZNF688, AC002310.2, PRR14, ZNF629, MIR762HG, MIR4519, STX4, PHKB, ITFG1, LONP2, RSPRY1, PSME3IP1, ARL2BP, CIAPIN1, COQ9, POLR2C, USB1, ZNF319, CFAP20, ENSG00000260927, CIAO2B, CES2, CBFB,
PSMB10, PLA2G15, SLC7A6OS, PRMT7, SNTB2, VPS4A, NIP7, COG8, CYB5B, NOB1, DDX19B, ENSG00000260537, WWOX, DYNLRB2, ENSG00000259867, CDH13-AS2, HSBP1, ENSG00000288849, MLYCD, ZC3H18, ENSG00000289151, ZNF778, ZNF778-DT, MYO1C, OVCA2,
AC090617.10, ZZEF1, CYB5D2, PFN1, ZNF594, ZNF594-DT, C1QBP, DHX33, ENSG00000262099, PIMREG, MED31, C17orf100, ENSG00000215067, RNASEK, ELP5, CTDNEP1, CHRNB1, MPDU1, MPDU1-AS1, WRAP53, BORCS6, RPL26, ENSG00000263809, ENSG00000288750, CFAP52,
STX8, COX10, COX10-DT, AKAP10, POLDIP2, VMA12, ENSG00000258924, SUPT6H, SDF2, PEX12, PIGW, MYO19, AATF, SYNRG, AC243585.2, RPL23, SNORA21, RPL19, ERBB2, PGAP3, KRT10-AS1, ODAD4, NKIRAS2, DNAJC7, RAB5C,
ENSG00000267261, ENSG00000267658, NAGLU, ENSG00000266929, HSD17B1-AS1, COASY, VPS25, BECN1, PSME3, MIR6781, PTGES3L-AARSD1, RUNDC1, PTGES3L, RPL27, BRCA1, NBR2, LINC00910, ENSG00000288909, DHX8, TMEM101, G6PC3, TMUB2, ASB16-AS1, GPATCH8, KIF18B,
ENSG00000267334, NMT1, DCAKD, GOSR2, ENSG00000261886, ENSG00000262633, ENSG00000262879, OSBPL7, SNX11, UBE2Z, ENSG00000248278, FAM117A, KAT7, MRPL27, EME1, MBTD1, UTP18, MRPS23, SUPT4H1, MTMR4, ENSG00000289147, RAD51C, TEX14, IGBP1C, CLTC,
AC091271.1, VMP1, PTRH2, STRADA, POLG2, PSMD12, SLC39A11, RPL38, NAT9, SLC38A12, KCTD2, ATP5PD, NT5C, ENSG00000279035, ENSG00000265342, RECQL5, SAP30BP, ACOX1, TEN1, TEN1-CDK3, EXOC7, SNHG20, SEC14L1, SCARNA16, MIR6516,
PGS1, CANT1, ENDOV, RNF213-AS1, AC120024.1, TEPSIN, NDUFAF8, CENPX, LRRC45, WDR45B, ENSG00000279613, MYL12A, AP005329.3, MYL12B, MYL12-AS1, PTPN2, SEH1L, RNMT, MIMS1, RIOK3, NPC1, INO80C, ENSG00000267140, ENSG00000289891, ELP2,
SLC39A6, ENSG00000288917, RPL17-C18orf32, RPL17, SNORD58B, MBD1, ELAC1, ENSG00000267699, POLI, ENSG00000277324, RELCH, PIGN, RTTN, LOC105372180, CNDP2, ZNF407, ZNF407-AS1, ZNF236, ZNF236-DT, CTDP1, CTDP1-DT, AC068473.5, PTBP1, CIRBP, FAM174C,
RPS15, C19orf25, UQCR11, ENSG00000267059, AC012615.1, PLEKHJ1, SF3A2, MIR6789, TIMM13, LMNB2, CACTIN, MRPL54, DAPK3, SIRT6, ANKRD24, YJU2, ENSG00000280247, UBXN6, AC011498.1, RPL36, HSD11B1L, MICOS13, CLPP, AC011491.3, GTF2F1,
MIR6790, ENSG00000214347, XAB2, PET100, ENSG00000268400, RAB11B, MIR4999, RAB11B-AS1, ZNF266, ENSG00000287275, FBXL12, UBL5, KRI1, YIPF2, TIMM29, ENSG00000196826, ZNF564, ZNF791, ZNF490, WDR83OS, ENSG00000269590, DHPS, ENSG00000285589, TRMT1, STX10,
IER2, C19orf53, AC008686.1, BRME1, CC2D1A, ASF1B, ADGRL1-AS1, NDUFB7, C19orf44, CALR3, SLC35E1, LOC105372295, TMEM38A, SMIM7, ENSG00000268790, DDA1, ARRDC2, ENSG00000273654, PIK3R2, ENSG00000268173, NR2C2AP, SUGP1, MAU2, ZNF708, POP4,
C19orf12, ENSG00000289030, ZNF181, AC020910.5, ZNF599, TMEM147, TMEM147-AS1, COX6B1, ALKBH6, ENSG00000248101, LOC101927572, ZFP14, ZNF850, ZNF850-DT, ZNF585B, ZNF383, RPS16, SUPT5H, PSMC4, ZNF546, COQ8B, ARHGEF1, ZNF221, ZNF155, ZNF222,
ENSG00000267022, ENSG00000267144, ZNF224, ZNF227, ZNF112, CLASRP, ERCC1, DMWD, SLC1A5, AC008622.2, ARHGAP35, DHX34, ENSG00000288827, LIG1, ZSWIM9, LMTK3, SPHK2, RPL18, SNRNP70, RPL13A, PRRG2, NOSIP, RRAS, AC008655.2, ZNF350,
ZNF616, PPP2R1A, ZNF83, ZNF600, ZNF816, ZNF816-ZNF321P, ZNF761, TPM3P9, ZNF331, LENG8, LENG8-AS1, AC010327.5, AC010327.7, ZNF579, FIZ1, ZNF524, EPN1, AC008735.2, ZNF548, ENSG00000269533, ZNF211, ZNF551, ENSG00000269026, ZNF552, ZNF417,
ENSG00000269476, LOC124904784, ERVK3-1, ZNF497, ENSG00000268230, ENSG00000269054, ENSG00000252211, ZBTB45, CHMP2A, EIPR1, RNASEH1, RNASEH1-DT, ENSG00000286905, RPS7, LOC124907726, ID2, TAF1B, SLC35F6, GTF3C2, GTF3C2-AS2, ZNF512, ENSG00000259080, SLC30A6, SLC30A6-DT, YIPF4,
STRN, NDUFAF7, CEBPZ, THADA, PPM1B, ENSG00000273106, ENSG00000285542, PREPL, CAMKMT, ACYP2, ENSG00000289065, PPP4R3B, PPP4R3B-DT, PNPT1, ACTR2, ENSG00000273763, SPRED2, PPP3R1, AC017083.1, AAK1, SPR, STAMBP, INO80B, INO80B-WBP1, MRPL53,
PCGF1, POLE4, GCFC2, AC005034.6, TGOLN2, ENSG00000290110, RETSAT, ELMOD3, IMMT, AC009309.1, CHMP3, EIF2AK3, EIF2AK3-DT, SNRNP200, UNC50, COA5, PDCL3, SEPTIN10, SOWAHC, TMEM87B, POLR1B, ACTR3-AS1, DDX18, EPB41L5, CLASP1,
NIFK-AS1, ERCC3, AC068282.1, DARS1, DARS1-AS1, STAM2, AC079790.2, CIRSR, SCRN3, GPR155, ENSG00000226853, MTX2, RBM45, PLEKHA3, ITGAV, DNAH7, GTF3C3, HSPD1, MOB4, KCTD18, NIF3L1, PPIL3, CYP20A1, ENSG00000289294, ATIC,
ARPC2, MIR153-1, CHPF, TMEM198, SP110, DIS3L2, EIF4E2, TIGD1, MIR5001, ATG16L1, COPS9, MTERF4, ENSG00000289253, PPP1R7, PASK, STK25, ENSG00000289555, THAP4, ATG4B, LINC03100, ENSG00000291147, RBCK1, ZNF343, ENSG00000256566, IDH3B,
ENSG00000228293, UBOX5, FASTKD5, DNAAF9, TMEM230, SHLD1, ZNF133, SEC23B, SMIM26, ENSG00000284776, LINC00652, LCDR, NXT1, ENSG00000234832, BCL2L1, TTLL9, XKR7, ITCH, ENSG00000289720, DYNLRB1, TRPC4AP, MMP24OS, CPNE1, RBM12, AL035420.1,
NORAD, AAR2, RBL1, AL136172.1, MANBAL, CTNNBL1, RALGAPB, SYS1, SYS1-DBNDD2, ACOT8, ZSWIM3, ZNF335, SLC35H1, LOC124904917, TP53RK, ENSG00000271784, DDX27, DPM1, MOCS3, MTG2, ENSG00000289537, ENSG00000130703, RPS21, RPS21-DT, ENSG00000290226,
LTN1, RWDD2B, CCT8, URB1, ENSG00000256073, CFAP298, CFAP298-TCP10L, ENSG00000223799, IL10RB, SETD4, ENSG00000236677, VPS26C, AP001412.1, WDR4, TRAPPC10, SLX9, LINC01547, ENSG00000288885, IL17RA, BCL2L13, ATP6V1E1, SLC25A1, HIRA, MRPL40, TANGO2,
TRMT2A, RANBP1, PPIL2, TOP3B, ZNF70, MIF, CCDC117, EMID1, THOC5, TBC1D10A, SF3A1, CCDC157, MORC2, TUG1, PISD, DEPDC5, FBXO7, TXN2, GGA1, ENSG00000100101, NOL12, ANKRD54, EIF3L, PICK1, TOMM22,
ENSG00000228274, RPS19BP1, ACO2, PHF5A, POLR3H, PMM1, SNU13, MCAT, NUP50, NUP50-DT, TBC1D22A, TRCR1, DENND6B, ARL8B, SETD5, THUMPD3-AS1, OGG1, JAGN1, EMC3, ENSG00000291224, ATG7, NGLY1, CNOT10, PDCD6IP, PDCD6IP-DT,
ACAA1, ZNF621, ENSG00000186448, ENSG00000233509, SACM1L, ENSG00000230530, CCR1, CCDC51, TMA7, ENSG00000228350, IP6K2, SLC25A20, DALRD3, NDUFAF3, MIR191, USP19, CCDC71, NICN1, ENSG00000283189, APEH, TRAIP, TUSC2, NPRL2, CYB561D2, ENSG00000272104,
TMEM115, HEMK1, CISH, DCAF1, RPL29, POC1A, RFT1, DCP1A, ENSG00000174840, AC092418.2, ARF4, ENSG00000272146, SLC25A26, SUCLG2, SUCLG2-DT, TMF1, ZNF654, LOC128031834, DCBLD2, AC091212.1, TOMM70, LNP1, TFG, PCNP, CIP2A,
DZIP3, SLC35A5, ATG3, USF3, POLQ, GOLGB1, ENSG00000288868, ZNF148, ENSG00000289324, RUVBL1, RPN1, RAB7A, ISY1, ISY1-RAB43, ENSG00000288996, COPG1, ATP2C1, ANAPC13, CEP63, ENSG00000288700, DBR1, MRPS22, COPB2, COPB2-DT, HPS3,
DHX36, SLC33A1, ENSG00000284952, LOC105374174, TIPARP, LINC00886, RSRC1, GFM1, MFSD1, AC080013.5, RPL22L1, PLD1, PIK3CA, PIK3CA-DT, MFN1, NDUFB5, MRPL47, ENSG00000288698, LSG1, ENSG00000260261, PCYT1A, RNF168, SENP5, ENSG00000289446, MAEA,
NOP14, GRK4, TMEM128, ENSG00000289032, ACOX3, TRMT44, MED28, MED28-DT, PI4K2B, SEPSECS, ENSG00000281501, PGM2, WDR19, ENSG00000249207, SLC30A9, GUF1, COMMD8, LOC107986277, NFXL1, SCFD2, NOA1, CENPC, UBA6, UBA6-DT, UTP3,
ANKRD17, ANKRD17-DT, RCHY1, THAP6, G3BP2, SDAD1, LAMTOR3, DNAJB14, UBE2D3, SLC9B1, GSTCD, INTS12, ZGRF1, LARP7, ENSG00000291201, METTL14-DT, METTL14, PLK4, TMEM184C, ENSG00000251298, RPS3A, FBXW7, MIR4453HG, MIR4453, ARFIP1,
TIGD4, CTSO, ETFDH, C4orf46, PPID, CBR4, ENSG00000251445, IRF2, IRF2-DT, AC099343.4, CYP4V2, FLJ38576, EXOC3, ENSG00000221990, BRD9, TRIP13, CLPTM1L, ENSG00000286388, MED10, ENSG00000287031, CCT5, ATPSCKMT, OTULIN, OTULIN-DT, SUB1

Transcription factor: ELF1 (E74 like ETS transcription factor 1)
